KEGG_MEDICUS_REFERENCE_GCASE_TRANSPORT_FROM_THE_ER_TO_THE_LYSOSOME
Homo sapiens, MSigDB 2026.2.Hs, KEGG MEDICUS pathways

Pathway Definition from KEGG: GCase(ER) -- (SCARB2+AP-1) -> GCase(endosome) -- (SCARB2+AP-3) -> GCase(lyso). GCase transport from the ER to the lysosome. Pathway ID: N02020. Pathway type: Reference. Pathway class: nt06550 Lysosome biogenesis.

Exact source: N02020

Members (18):
AP1AR, AP1G2, AP1S3, AP1S2, AP3B1, GBA1, AP1G1, AP1M1, AP3D1, SCARB2, AP3B2, AP1S1, AP1M2, AP3M2, AP3M1, AP3S2, AP1B1, AP3S1
